GO term: viral budding from plasma membrane
Species: Rattus norvegicus
Database: Gene Ontology annotations
Description: A viral budding that starts with formation of a curvature in the host plasma membrane around which the virion particle assembles.
Identifier: GO:0046761
Synonyms: plasma membrane viral budding; virus budding from plasma membrane; virus budding from plasma membrane by viral capsid envelopment
Parent terms: is a non-lytic viral release; is a viral budding
Aspect: biological process
Evidence codes: IEA electronic annotation; ISO sequence orthology

Genes annotated directly: involved in, ISO (8):
- Chmp2b (charged multivesicular body protein 2B)
- Ube2m (ubiquitin-conjugating enzyme E2M)
- Chmp2a (charged multivesicular body protein 2A)
- Vps4a (vacuolar protein sorting 4 homolog A)
- Vps4b (vacuolar protein sorting 4 homolog B)
- Chmp1b (charged multivesicular body protein 1B)
- Chmp4b (charged multivesicular body protein 4B)
- Chmp4c (charged multivesicular body protein 4C)

Genes annotated directly: involved in, IEA; ISO (5):
- Chmp1a (charged multivesicular body protein 1A)
- Chmp3 (charged multivesicular body protein 3)
- Chmp5 (charged multivesicular body protein 5)
- Chmp6 (charged multivesicular body protein 6)
- Chmp7 (charged multivesicular body protein 7)
